PD021293
Homo sapiens, Probes & Drugs

Targets (4):
- PTGER1 (prostaglandin E receptor 1): biochemical pActivity 6.52
- PTGER3 (prostaglandin E receptor 3): biochemical pActivity 5.7
- PTGFR (prostaglandin F receptor): biochemical pActivity 7.05; cellular pActivity 7.8
- TBXA2R (thromboxane A2 receptor): biochemical pActivity 7.62
